Transcription factor: EGR1 (early growth response 1)
Species: Homo sapiens
Database: TransmiR v3, ChIP-seq

Level 1: binding at a predicted promoter (363):
hsa-mir-548f-3 hsa-mir-302b hsa-mir-11400 hsa-mir-3665 hsa-mir-212 hsa-mir-3650 hsa-mir-1252 hsa-mir-4466 hsa-mir-1208 hsa-mir-3529 hsa-mir-650 hsa-mir-6763 hsa-mir-3185 hsa-mir-4767 hsa-mir-4420 hsa-mir-4732 hsa-mir-6769b hsa-mir-670 hsa-mir-4802 hsa-mir-27b hsa-mir-8076 hsa-mir-6081 hsa-mir-6770-2 hsa-mir-4530 hsa-mir-3678
hsa-mir-1206 hsa-mir-5188 hsa-mir-197 hsa-mir-9-3 hsa-mir-663a hsa-mir-4309 hsa-mir-6746 hsa-mir-1231 hsa-mir-1225 hsa-mir-3686 hsa-mir-4695 hsa-mir-6777 hsa-mir-548al hsa-mir-4754 hsa-mir-4437 hsa-mir-12132 hsa-mir-421 hsa-mir-3688-2 hsa-mir-760 hsa-mir-9986 hsa-mir-12121 hsa-mir-3180-4 hsa-mir-6080 hsa-mir-4487 hsa-mir-2681
hsa-mir-505 hsa-mir-548am hsa-mir-196b hsa-mir-4734 hsa-mir-4476 hsa-mir-1207 hsa-mir-15b hsa-mir-642b hsa-mir-3159 hsa-let-7e hsa-mir-4712 hsa-mir-3619 hsa-mir-6131 hsa-mir-4304 hsa-mir-3124 hsa-mir-374a hsa-mir-3158-2 hsa-mir-3143 hsa-mir-190a hsa-mir-194-2 hsa-mir-617 hsa-mir-615 hsa-mir-5692c-2 hsa-mir-551a hsa-mir-4477a
hsa-mir-12128 hsa-mir-192 hsa-mir-557 hsa-mir-10526 hsa-mir-153-1 hsa-mir-3675 hsa-mir-4710 hsa-mir-6529 hsa-mir-548d-2 hsa-mir-6505 hsa-mir-3919 hsa-mir-5002 hsa-mir-3664 hsa-mir-99b hsa-mir-3178 hsa-mir-378i hsa-mir-1302-3 hsa-mir-4522 hsa-let-7a-2 hsa-mir-302d hsa-mir-1256 hsa-mir-1290 hsa-mir-10a hsa-mir-5093 hsa-mir-497
hsa-mir-10399 hsa-mir-3184 hsa-mir-3613 hsa-mir-137 hsa-mir-125a hsa-mir-24-1 hsa-mir-568 hsa-mir-10397 hsa-mir-3913-1 hsa-mir-4260 hsa-mir-8057 hsa-mir-7-3 hsa-mir-5698 hsa-mir-7975 hsa-mir-6513 hsa-mir-3166 hsa-mir-10393 hsa-mir-4464 hsa-mir-1976 hsa-mir-1282 hsa-mir-1234 hsa-mir-129-2 hsa-mir-10398 hsa-mir-203b hsa-mir-4443
hsa-mir-4737 hsa-mir-5194 hsa-mir-6815 hsa-mir-4496 hsa-mir-7-2 hsa-mir-181c hsa-mir-4497 hsa-mir-10392 hsa-mir-181d hsa-mir-4660 hsa-mir-3150b hsa-mir-632 hsa-mir-12136 hsa-mir-4298 hsa-mir-3648-1 hsa-mir-9718 hsa-mir-16-2 hsa-mir-4731 hsa-mir-563 hsa-mir-1258 hsa-mir-9-2 hsa-mir-3622a hsa-mir-6090 hsa-mir-153-2 hsa-mir-6716
hsa-mir-4795 hsa-mir-6724-3 hsa-mir-5191 hsa-mir-200c hsa-mir-4638 hsa-mir-1302-9 hsa-mir-34a hsa-mir-5696 hsa-mir-582 hsa-mir-1182 hsa-mir-595 hsa-mir-4521 hsa-mir-6757 hsa-mir-451a hsa-mir-1233-2 hsa-mir-4705 hsa-mir-3921 hsa-mir-11401 hsa-mir-5707 hsa-mir-1538 hsa-mir-4674 hsa-mir-10401 hsa-mir-6073 hsa-mir-1205 hsa-mir-584
hsa-mir-4632 hsa-mir-7112 hsa-mir-124-2 hsa-mir-4645 hsa-mir-100 hsa-mir-10400 hsa-mir-4425 hsa-mir-3186 hsa-mir-5684 hsa-mir-4277 hsa-mir-10396a hsa-mir-4656 hsa-mir-6721 hsa-mir-4678 hsa-mir-6775 hsa-mir-1250 hsa-mir-4442 hsa-mir-651 hsa-mir-1305 hsa-mir-141 hsa-mir-7159 hsa-mir-1843 hsa-mir-4746 hsa-mir-3198-1 hsa-mir-125b-1
hsa-mir-802 hsa-mir-12133 hsa-mir-3188 hsa-mir-657 hsa-mir-618 hsa-mir-608 hsa-mir-5004 hsa-mir-639 hsa-mir-6083 hsa-mir-12114 hsa-mir-139 hsa-mir-4513 hsa-mir-4785 hsa-mir-4536-1 hsa-mir-10395 hsa-mir-4787 hsa-mir-3170 hsa-mir-195 hsa-mir-4697 hsa-mir-3908 hsa-mir-3134 hsa-mir-583 hsa-mir-3180-5 hsa-mir-3190 hsa-mir-4733
hsa-mir-26a-1 hsa-mir-455 hsa-mir-596 hsa-mir-5192 hsa-mir-1301 hsa-mir-1302-2 hsa-mir-1179 hsa-mir-4736 hsa-mir-6871 hsa-mir-4322 hsa-mir-3187 hsa-mir-1180 hsa-mir-6724-2 hsa-mir-5704 hsa-mir-12129 hsa-mir-1276 hsa-mir-12127 hsa-mir-3145 hsa-mir-378h hsa-mir-4531 hsa-mir-548u hsa-mir-6842 hsa-mir-1302-10 hsa-mir-3174 hsa-mir-4439
hsa-mir-9898 hsa-mir-6511a-2 hsa-mir-2115 hsa-mir-564 hsa-mir-4478 hsa-mir-4793 hsa-mir-1284 hsa-mir-6731 hsa-mir-8089 hsa-mir-2682 hsa-mir-5703 hsa-mir-3927 hsa-mir-15a hsa-mir-4796 hsa-mir-938 hsa-mir-4703 hsa-mir-320b-1 hsa-mir-4683 hsa-mir-374b hsa-mir-3934 hsa-mir-545 hsa-mir-10394 hsa-mir-3180-2 hsa-mir-4536-2 hsa-mir-6724-4
hsa-mir-3661 hsa-mir-885 hsa-mir-3648-2 hsa-mir-12115 hsa-mir-6129 hsa-mir-335 hsa-mir-3913-2 hsa-mir-550a-3 hsa-mir-2116 hsa-mir-1184-1 hsa-mir-10523 hsa-mir-16-1 hsa-mir-4526 hsa-mir-129-1 hsa-mir-330 hsa-mir-561 hsa-mir-10396b hsa-mir-606 hsa-mir-302a hsa-mir-7845 hsa-mir-548v hsa-mir-5087 hsa-mir-4256 hsa-mir-4772 hsa-mir-12135
hsa-mir-6782 hsa-mir-548o hsa-mir-8078 hsa-mir-4489 hsa-mir-12130 hsa-mir-5190 hsa-mir-6132 hsa-mir-6077 hsa-mir-12119 hsa-mir-4757 hsa-mir-4520-2 hsa-mir-124-3 hsa-mir-3132 hsa-mir-4672 hsa-mir-6756 hsa-mir-548ak hsa-mir-5186 hsa-mir-9903 hsa-mir-3180-3 hsa-mir-198 hsa-mir-3680-2 hsa-mir-33b hsa-mir-6859-2 hsa-mir-367 hsa-mir-338
hsa-mir-302c hsa-mir-6860 hsa-mir-4540 hsa-mir-5787 hsa-mir-219a-1 hsa-mir-1199 hsa-mir-6724-1 hsa-mir-4505 hsa-mir-3180-1 hsa-mir-23b hsa-mir-126 hsa-mir-921 hsa-mir-12124 hsa-mir-6089-1 hsa-mir-422a hsa-mir-144 hsa-mir-6076 hsa-mir-7155 hsa-mir-3649 hsa-mir-4514 hsa-mir-4648 hsa-mir-592 hsa-mir-548z hsa-mir-604 hsa-mir-3928
hsa-mir-7846 hsa-mir-4665 hsa-mir-4758 hsa-mir-4716 hsa-mir-4477b hsa-mir-3139 hsa-mir-12122 hsa-mir-642a hsa-mir-132 hsa-mir-4797 hsa-mir-1260b hsa-mir-7973-2 hsa-mir-5693

Level 2: binding at a promoter supported by high-throughput data (739):
hsa-mir-4742, hsa-mir-4637, hsa-mir-4317, hsa-mir-6834, hsa-mir-6790, hsa-mir-6784, hsa-mir-876, hsa-mir-19a, hsa-mir-3941, hsa-mir-6854, hsa-mir-4639, hsa-mir-378g, hsa-mir-4680, hsa-mir-6859-1, hsa-mir-6829, hsa-mir-6824, hsa-mir-3121, hsa-mir-4748, hsa-mir-1292, hsa-mir-3183, hsa-mir-4519, hsa-mir-1281, hsa-mir-98, hsa-mir-4655, hsa-mir-3154,
hsa-mir-1237, hsa-mir-548aw, hsa-mir-27a, hsa-mir-6883, hsa-mir-4498, hsa-mir-7974, hsa-mir-3120, hsa-mir-3192, hsa-mir-4663, hsa-mir-29c, hsa-let-7f-1, hsa-mir-6837, hsa-mir-6816, hsa-mir-3659, hsa-let-7b, hsa-mir-603, hsa-mir-21, hsa-mir-6874, hsa-mir-5006, hsa-mir-3155a, hsa-mir-1253, hsa-mir-5000, hsa-mir-6866, hsa-mir-6885, hsa-mir-6729,
hsa-mir-6890, hsa-mir-553, hsa-mir-3939, hsa-mir-3133, hsa-mir-638, hsa-mir-5702, hsa-mir-8077, hsa-mir-1238, hsa-mir-4779, hsa-mir-5089, hsa-mir-324, hsa-mir-19b-1, hsa-mir-6791, hsa-mir-203a, hsa-mir-6504, hsa-mir-1303, hsa-mir-3692, hsa-mir-6079, hsa-mir-6758, hsa-mir-6070, hsa-mir-224, hsa-mir-4720, hsa-mir-135b, hsa-mir-3164, hsa-mir-93,
hsa-mir-548p, hsa-mir-4688, hsa-mir-1248, hsa-mir-4306, hsa-mir-149, hsa-mir-1291, hsa-mir-378d-2, hsa-mir-3202-1, hsa-mir-23a, hsa-mir-4765, hsa-mir-548a-3, hsa-mir-5582, hsa-mir-4448, hsa-mir-640, hsa-mir-6749, hsa-mir-6840, hsa-mir-4750, hsa-mir-941-1, hsa-mir-491, hsa-mir-6807, hsa-mir-502, hsa-mir-3671, hsa-mir-6826, hsa-mir-4658, hsa-mir-7641-2,
hsa-mir-6511b-1, hsa-mir-1909, hsa-mir-6762, hsa-mir-503, hsa-mir-4753, hsa-mir-548au, hsa-mir-101-1, hsa-mir-320b-2, hsa-mir-588, hsa-mir-1181, hsa-mir-7111, hsa-mir-4281, hsa-mir-6779, hsa-mir-138-1, hsa-mir-6751, hsa-mir-577, hsa-mir-548d-1, hsa-mir-2355, hsa-mir-559, hsa-mir-744, hsa-mir-6862-2, hsa-mir-1537, hsa-mir-6839, hsa-mir-6865, hsa-mir-3173,
hsa-mir-590, hsa-mir-3646, hsa-mir-3137, hsa-mir-3130-2, hsa-mir-4451, hsa-mir-4771-2, hsa-mir-641, hsa-mir-6794, hsa-mir-619, hsa-let-7f-2, hsa-mir-4741, hsa-mir-3605, hsa-mir-623, hsa-mir-4775, hsa-mir-6864, hsa-mir-550a-2, hsa-mir-629, hsa-mir-4722, hsa-mir-6768, hsa-mir-3193, hsa-mir-4803, hsa-mir-6793, hsa-mir-6859-3, hsa-mir-586, hsa-mir-2276,
hsa-mir-766, hsa-mir-4763, hsa-mir-6780a, hsa-mir-4434, hsa-mir-7114, hsa-mir-4310, hsa-mir-6773, hsa-mir-558, hsa-mir-6501, hsa-mir-185, hsa-mir-1200, hsa-mir-941-2, hsa-mir-6855, hsa-mir-671, hsa-mir-4738, hsa-let-7a-1, hsa-mir-7856, hsa-mir-3125, hsa-mir-3610, hsa-mir-647, hsa-mir-4669, hsa-mir-597, hsa-mir-181b-2, hsa-mir-4482, hsa-mir-1254-1,
hsa-mir-20a, hsa-mir-6765, hsa-mir-6515, hsa-mir-621, hsa-mir-4714, hsa-mir-1296, hsa-mir-4320, hsa-mir-3662, hsa-mir-191, hsa-mir-4762, hsa-mir-548l, hsa-mir-4458, hsa-mir-3177, hsa-mir-6512, hsa-mir-3146, hsa-mir-7850, hsa-mir-580, hsa-mir-3607, hsa-mir-4263, hsa-mir-636, hsa-mir-7106, hsa-mir-5010, hsa-mir-29b-2, hsa-mir-4677, hsa-mir-6738,
hsa-mir-4326, hsa-mir-3157, hsa-mir-6761, hsa-mir-3609, hsa-mir-1278, hsa-mir-6850, hsa-mir-941-4, hsa-mir-4659a, hsa-mir-5588, hsa-mir-6719, hsa-mir-8055, hsa-mir-6879, hsa-mir-624, hsa-mir-3064, hsa-mir-6893, hsa-mir-637, hsa-mir-6780b, hsa-mir-4647, hsa-mir-6852, hsa-mir-6878, hsa-mir-501, hsa-mir-2467, hsa-mir-2909, hsa-mir-8082, hsa-mir-6803,
hsa-mir-3684, hsa-mir-5581, hsa-mir-6810, hsa-mir-644a, hsa-mir-5584, hsa-mir-4691, hsa-mir-2278, hsa-mir-6125, hsa-mir-589, hsa-mir-3960, hsa-mir-4449, hsa-mir-1286, hsa-mir-941-5, hsa-mir-6783, hsa-mir-7-1, hsa-mir-3140, hsa-mir-6838, hsa-mir-4709, hsa-mir-6752, hsa-mir-6889, hsa-mir-6831, hsa-mir-4761, hsa-mir-3680-1, hsa-mir-4257, hsa-mir-4500,
hsa-mir-4642, hsa-mir-486-1, hsa-mir-4308, hsa-mir-6795, hsa-mir-25, hsa-mir-3150a, hsa-mir-2861, hsa-mir-146b, hsa-mir-6506, hsa-mir-873, hsa-mir-7976, hsa-mir-532, hsa-mir-6809, hsa-mir-6796, hsa-mir-3181, hsa-mir-616, hsa-mir-2110, hsa-mir-548ac, hsa-mir-4511, hsa-mir-6835, hsa-mir-6843, hsa-mir-1226, hsa-mir-3975, hsa-mir-6502, hsa-mir-1273d,
hsa-mir-6771, hsa-mir-548b, hsa-mir-4315-1, hsa-mir-3160-1, hsa-mir-3916, hsa-mir-8072, hsa-mir-4706, hsa-mir-6717, hsa-mir-1244-1, hsa-mir-4440, hsa-mir-183, hsa-mir-5009, hsa-mir-4755, hsa-mir-6823, hsa-mir-3191, hsa-mir-4729, hsa-mir-3940, hsa-mir-571, hsa-mir-6881, hsa-mir-4707, hsa-mir-340, hsa-mir-6511a-1, hsa-mir-6747, hsa-mir-30d, hsa-mir-581,
hsa-mir-4506, hsa-mir-4664, hsa-mir-1178, hsa-mir-30e, hsa-mir-4723, hsa-mir-6892, hsa-mir-6733, hsa-mir-548as, hsa-mir-4525, hsa-mir-3658, hsa-mir-199b, hsa-mir-155, hsa-mir-5187, hsa-mir-4441, hsa-mir-620, hsa-mir-484, hsa-mir-5047, hsa-mir-6737, hsa-mir-3158-1, hsa-mir-591, hsa-mir-326, hsa-mir-7705, hsa-mir-3179-1, hsa-mir-6124, hsa-mir-200a,
hsa-mir-7107, hsa-mir-3935, hsa-mir-6509, hsa-mir-4668, hsa-mir-500a, hsa-mir-6798, hsa-mir-6873, hsa-mir-922, hsa-mir-375, hsa-mir-7848, hsa-mir-30b, hsa-mir-3917, hsa-mir-5094, hsa-mir-1277, hsa-mir-6870, hsa-mir-3115, hsa-mir-3144, hsa-mir-4285, hsa-mir-301a, hsa-mir-92a-1, hsa-mir-3657, hsa-mir-1322, hsa-mir-4743, hsa-mir-6732, hsa-mir-483,
hsa-mir-24-2, hsa-mir-6862-1, hsa-mir-6759, hsa-mir-5585, hsa-mir-548aq, hsa-mir-4515, hsa-mir-6830, hsa-mir-1255b-2, hsa-mir-4470, hsa-mir-4724, hsa-mir-5690, hsa-mir-607, hsa-mir-4766, hsa-mir-103a-1, hsa-mir-5090, hsa-mir-6770-1, hsa-mir-4804, hsa-mir-6767, hsa-mir-3654, hsa-mir-4459, hsa-mir-762, hsa-mir-28, hsa-mir-128-1, hsa-mir-5706, hsa-mir-933,
hsa-mir-6727, hsa-mir-4747, hsa-mir-181a-2, hsa-mir-554, hsa-mir-567, hsa-mir-3127, hsa-mir-6753, hsa-mir-6869, hsa-mir-5687, hsa-mir-1271, hsa-mir-576, hsa-mir-6861, hsa-mir-5189, hsa-mir-4667, hsa-mir-423, hsa-mir-186, hsa-mir-4258, hsa-mir-3620, hsa-mir-4727, hsa-mir-4687, hsa-mir-575, hsa-mir-4786, hsa-mir-660, hsa-mir-593, hsa-mir-5682,
hsa-mir-4666a, hsa-mir-3615, hsa-mir-6875, hsa-mir-3679, hsa-mir-566, hsa-mir-450a-1, hsa-mir-6886, hsa-mir-1289-1, hsa-mir-301b, hsa-mir-4721, hsa-mir-661, hsa-mir-3122, hsa-mir-6754, hsa-mir-7109, hsa-mir-6730, hsa-mir-6844, hsa-mir-4764, hsa-mir-200b, hsa-mir-664a, hsa-mir-6799, hsa-mir-939, hsa-mir-1825, hsa-mir-320a, hsa-mir-4657, hsa-mir-3926-1,
hsa-mir-4424, hsa-mir-569, hsa-mir-1267, hsa-mir-6781, hsa-mir-4644, hsa-mir-3978, hsa-mir-3614, hsa-mir-6786, hsa-mir-378a, hsa-mir-4474, hsa-mir-3198-2, hsa-mir-148a, hsa-mir-4292, hsa-mir-940, hsa-mir-106b, hsa-mir-4473, hsa-mir-6787, hsa-mir-942, hsa-mir-22, hsa-mir-7161, hsa-mir-658, hsa-mir-4999, hsa-mir-196a-1, hsa-mir-1293, hsa-mir-1343,
hsa-mir-6825, hsa-mir-130b, hsa-mir-30c-1, hsa-mir-8075, hsa-mir-6508, hsa-mir-1268b, hsa-mir-4654, hsa-mir-548t, hsa-mir-4751, hsa-mir-4700, hsa-mir-652, hsa-mir-6741, hsa-mir-635, hsa-mir-4517, hsa-mir-4769, hsa-mir-548n, hsa-mir-3128, hsa-mir-4633, hsa-mir-103a-2, hsa-mir-601, hsa-mir-6776, hsa-mir-6769a, hsa-mir-6800, hsa-let-7g, hsa-mir-6075,
hsa-mir-1227, hsa-mir-4453, hsa-mir-937, hsa-mir-450b, hsa-mir-3136, hsa-mir-3135a, hsa-mir-5572, hsa-mir-6735, hsa-mir-578, hsa-mir-6821, hsa-mir-6764, hsa-mir-6808, hsa-mir-6743, hsa-mir-4438, hsa-mir-659, hsa-mir-31, hsa-mir-4469, hsa-mir-6848, hsa-mir-33a, hsa-mir-6728, hsa-mir-378e, hsa-mir-2277, hsa-mir-548o-2, hsa-mir-3196, hsa-mir-5091,
hsa-mir-4745, hsa-mir-630, hsa-mir-3656, hsa-mir-6133, hsa-mir-6734, hsa-mir-6772, hsa-mir-96, hsa-mir-3179-4, hsa-mir-3973, hsa-mir-574, hsa-mir-6813, hsa-mir-4480, hsa-mir-7847, hsa-mir-7113, hsa-mir-182, hsa-mir-4749, hsa-mir-5096, hsa-mir-877, hsa-mir-6833, hsa-mir-450a-2, hsa-mir-6819, hsa-mir-6853, hsa-mir-1273h, hsa-mir-761, hsa-mir-4651,
hsa-mir-454, hsa-mir-1469, hsa-mir-4799, hsa-mir-7854, hsa-mir-320e, hsa-mir-3618, hsa-mir-6877, hsa-mir-6755, hsa-mir-365b, hsa-mir-7706, hsa-mir-4512, hsa-let-7d, hsa-mir-4315-2, hsa-mir-345, hsa-mir-5088, hsa-mir-3116-1, hsa-mir-6836, hsa-mir-6778, hsa-mir-609, hsa-mir-424, hsa-mir-107, hsa-mir-4534, hsa-mir-32, hsa-mir-4728, hsa-mir-562,
hsa-mir-6797, hsa-mir-8064, hsa-mir-6857, hsa-mir-4452, hsa-mir-3189, hsa-mir-6766, hsa-mir-4504, hsa-mir-555, hsa-mir-4676, hsa-mir-3163, hsa-mir-452, hsa-mir-6845, hsa-mir-3126, hsa-mir-26b, hsa-mir-6817, hsa-mir-614, hsa-mir-95, hsa-mir-4296, hsa-mir-4690, hsa-mir-3165, hsa-mir-6742, hsa-mir-4653, hsa-mir-3942, hsa-mir-1204, hsa-mir-142,
hsa-mir-6511b-2, hsa-mir-196a-2, hsa-mir-634, hsa-mir-4784, hsa-mir-6847, hsa-mir-18a, hsa-mir-4422, hsa-mir-4503, hsa-mir-4467, hsa-mir-210, hsa-mir-7108, hsa-mir-6802, hsa-mir-6884, hsa-mir-339, hsa-mir-3142, hsa-mir-222, hsa-mir-1913, hsa-mir-5695, hsa-mir-4427, hsa-mir-4685, hsa-mir-4800, hsa-mir-1285-1, hsa-mir-1304, hsa-mir-6812, hsa-mir-6867,
hsa-mir-3199-2, hsa-mir-3912, hsa-mir-548aa-2, hsa-mir-342, hsa-mir-544b, hsa-mir-8066, hsa-mir-613, hsa-mir-6801, hsa-mir-6770-3, hsa-mir-4636, hsa-mir-1229, hsa-mir-1302-11, hsa-mir-626, hsa-mir-4726, hsa-mir-3909, hsa-mir-6856, hsa-mir-3651, hsa-mir-4485, hsa-mir-4782, hsa-mir-548k, hsa-mir-188, hsa-mir-92b, hsa-mir-4444-1, hsa-mir-6084, hsa-mir-1243,
hsa-mir-550a-1, hsa-mir-7150, hsa-mir-648, hsa-mir-7110, hsa-mir-3691, hsa-mir-4777, hsa-mir-548c, hsa-mir-4646, hsa-mir-3944, hsa-mir-3611, hsa-let-7a-3, hsa-mir-548at, hsa-mir-542, hsa-mir-6872, hsa-mir-26a-2, hsa-mir-548j, hsa-mir-548h-3, hsa-mir-499a, hsa-mir-6895, hsa-mir-17, hsa-mir-101-2, hsa-mir-769, hsa-mir-6514, hsa-mir-548ar, hsa-mir-943,
hsa-mir-1255a, hsa-mir-221, hsa-mir-941-3, hsa-mir-643, hsa-mir-1302-4, hsa-mir-425, hsa-mir-1306, hsa-mir-6736, hsa-mir-548e, hsa-mir-1908, hsa-mir-579, hsa-mir-3677, hsa-mir-6785, hsa-mir-7703, hsa-mir-7704, hsa-mir-6868, hsa-mir-6820, hsa-mir-429, hsa-mir-4781, hsa-mir-5001, hsa-mir-6516, hsa-mir-4523, hsa-let-7i, hsa-mir-6846, hsa-mir-6748,
hsa-mir-6851, hsa-mir-548s, hsa-mir-181b-1, hsa-mir-4479, hsa-mir-3667, hsa-mir-4730, hsa-mir-3138, hsa-mir-6894, hsa-mir-1539, hsa-mir-6726, hsa-mir-6789, hsa-mir-7851, hsa-mir-6849, hsa-mir-1183, hsa-mir-181a-1, hsa-mir-6740, hsa-mir-3653, hsa-mir-7855, hsa-mir-3655, hsa-mir-4640, hsa-mir-1914, hsa-mir-6882, hsa-mir-765, hsa-mir-6806, hsa-mir-4681,
hsa-mir-625, hsa-mir-6822, hsa-mir-1236, hsa-mir-4673, hsa-mir-1307, hsa-mir-6832, hsa-mir-4774, hsa-mir-6805, hsa-mir-3153, hsa-mir-151a, hsa-mir-1915, hsa-mir-5003, hsa-mir-8073, hsa-mir-6739, hsa-mir-3922, hsa-mir-140, hsa-mir-1224, hsa-mir-193a, hsa-mir-146a, hsa-mir-6818, hsa-mir-500b, hsa-mir-3652, hsa-mir-6750, hsa-mir-3162, hsa-mir-8086,
hsa-mir-6827, hsa-mir-362, hsa-mir-628, hsa-mir-6804, hsa-mir-664b, hsa-mir-5688, hsa-mir-4725, hsa-mir-556, hsa-mir-548ax, hsa-mir-600, hsa-mir-4744, hsa-mir-5697, hsa-mir-1273c, hsa-mir-612
